fumarylacetoacetase activity
Sus scrofa, Gene Ontology annotations

Catalysis of the reaction: 4-fumarylacetoacetate + H2O = acetoacetate + fumarate + H+.

Identifier: GO:0004334
Parent terms: is a hydrolase activity, acting on carbon-carbon bonds, in ketonic substances
Aspect: molecular function
Evidence codes: IBA biological aspect of ancestor; IEA electronic annotation

Genes annotated directly (1):
- FAH (fumarylacetoacetate hydrolase): enables, IEA; IBA
